Organism: Homo sapiens
Source: Enrichr library Enrichr Users Contributed Lists 2020
Set type: gene lists contributed by users
Resource: https://maayanlab.cloud/Enrichr

Genes (49):
AGK, BZW2, CCT2, CDC25A, CXCL5, CXCL6, DNAJC2, DUSP1, EIF2S1, ELK3, FUBP1, GAR1, GART, GSPT1, GSTO1, HCCS, HMGA2, HNRNPAB, HSPD1, MAPRE1, MRTO4, NOLC1, NOP16, PARL, PHC2,
PMPCA, PRMT5, PSMD14, PTBP1, RBM14, RBM14-RBM4, RBM28, RRP15, RUVBL1, SFPQ, SLC19A2, SNRPD1, SS18L2, STRAP, TEX30, TM4SF1, TMEM9B, TRMT1, TTC4, UTP18, WDR3, ZMYM3, ZNF207, ZNF239

Set: fibrosis from skin
